Organism: Homo sapiens
Source: MSigDB 2026.2.Hs, GO biological process

Members (14):
- PDE4B (phosphodiesterase 4B)
- APLP1 (amyloid beta precursor like protein 1)
- AGRP (agouti related neuropeptide)
- GNAI2 (G protein subunit alpha i2)
- MRAP2 (melanocortin 2 receptor accessory protein 2)
- PDE3A (phosphodiesterase 3A)
- PDE3B (phosphodiesterase 3B)
- MRAP (melanocortin 2 receptor accessory protein)
- CRTC3 (CREB regulated transcription coactivator 3)
- MGRN1 (mahogunin ring finger 1)
- PDE2A (phosphodiesterase 2A)
- PDE4D (phosphodiesterase 4D)
- ASIP (agouti signaling protein)
- ATP2B4 (ATPase plasma membrane Ca2+ transporting 4)

Gene set: GOBP_NEGATIVE_REGULATION_OF_ADENYLATE_CYCLASE_ACTIVATING_G_PROTEIN_COUPLED_RECEPTOR_SIGNALING_PATHWAY
negative regulation of adenylate cyclase-activating G protein-coupled receptor signaling pathway
Exact source: GO:0106072
